DNA ligase activity (GO:0003909)
Homo sapiens, miEAA, GO Annotations indirect mature

microRNAs (6):
hsa-miR-149-5p, hsa-miR-30a-5p, hsa-miR-615-3p, hsa-miR-16-5p, hsa-miR-132-3p, hsa-miR-26b-5p
